# angiotensin type II receptor activity

Organism: Macaca mulatta
Source: Gene Ontology annotations
Aspect: molecular function
Evidence codes: IBA biological aspect of ancestor; IEA electronic annotation

An angiotensin receptor activity that acts via Gi protein coupling and cGMP (NO) generation, and may also act via additional signaling mechanisms.

Genes annotated directly (3):
- AGTRAP (angiotensin II receptor associated protein): enables, IEA
- AGTR2 (angiotensin II receptor type 2): enables, IBA; IEA
- AGTR1 (angiotensin II receptor type 1): enables, IEA

Identifier: GO:0004945
Parent terms: is a angiotensin receptor activity
